GO term: deubiquitinase activator activity
Species: Canis lupus familiaris
Database: Gene Ontology annotations
Description: Binds to and increases the activity of a deubiquitinase.
Identifier: GO:0035800
Parent terms: is a peptidase activator activity
Aspect: molecular function
Evidence codes: IBA biological aspect of ancestor; IEA electronic annotation

Genes annotated directly (5):
- DMWD (DM1 locus, WD repeat containing): enables, IBA; IEA
- TANK (TRAF family member associated NFKB activator): enables, IEA
- TIFAB (TIFA inhibitor): enables, IBA; IEA
- VCP (valosin containing protein): enables, IEA
- WDR20 (WD repeat domain 20): enables, IBA; IEA
